Organism: Drosophila melanogaster
Source: FlyEnrichr library WikiPathways 2018
Set type: genes taking part in a curated pathway

Genes (11):
CG4598 ScpX Acadvl Mtpalpha Acsl CPT2 whd Mcad CG3961 Arc42 colt

Gene set: Mitochondrial LC-Fatty Acid Beta-Oxidation WP406
